Organism: Homo sapiens
Source: Enrichr library Azimuth 2023
Set type: marker genes of a cell type
Resource: https://azimuth.hubmapconsortium.org/

Genes (9):
- PLP1 (proteolipid protein 1)
- TSPAN11 (tetraspanin 11)
- S100A1 (S100 calcium binding protein A1)
- WNT16 (Wnt family member 16)
- SOX2 (SRY-box transcription factor 2)
- SOX10 (SRY-box transcription factor 10)
- UCN2 (urocortin 2)
- TFAP2A (transcription factor AP-2 alpha)
- CDH19 (cadherin 19)

Set: Pancreas-L1-schwann
